Organism: Homo sapiens
Source: Harmonizome dataset GAD Gene-Disease Associations
Set type: disease
Association: gene-disease associations curated from genetic association studies
Measurement: genetic association by data aggregation from genome-wide association and other genetic association studies

Genes (7):
ADRA2A APOA5 FTO GNB3 INSIG2 NMB SLC6A4

Set: obesity; overweight; weight loss
disease cluster belonging to disease group metabolic (Genetic Association Database)
